Organism: Homo sapiens
Source: DSigDB
Evidence: PubChem bioassay activity

Targets (4):
- PKN1 (protein kinase N1): 9.3 uM
- FLT3 (fms related receptor tyrosine kinase 3): 6.0 uM; None 6.8 uM
- YES1 (YES proto-oncogene 1, Src family tyrosine kinase): Potency 0.1091 uM
- KIT (KIT proto-oncogene, receptor tyrosine kinase): 7.7 uM

Compound: Midostaurin
